GO term: protein desumoylation
Species: Saccharomyces cerevisiae S288C
Database: Gene Ontology annotations
Description: The process in which a SUMO protein (small ubiquitin-related modifier) is cleaved from its target protein.
Identifier: GO:0016926
Synonyms: desumoylation; protein desumolation
Parent terms: is a peptidyl-lysine modification; is a protein modification by small protein removal
Aspect: biological process
Evidence codes: IBA biological aspect of ancestor; IDA direct assay; IEA electronic annotation; IMP mutant phenotype

Genes annotated directly (2):
- ULP2 (SUMO protease ULP2): involved in, IDA PMID:10713161; IMP PMID:10713161; IBA; IEA
- ULP1 (SUMO protease ULP1): involved in, IDA PMID:10094048; IMP PMID:10094048; IBA
